# PMC10875894__F8

Organism: Homo sapiens
Source: Harmonizome dataset PFOCR Pathway Figure Associations 2024
Set type: pathway
Association: protein-pathway associations extracted from figures in published literature
Measurement: association by literature curation

VNP-shCCDC25 blocking CCDC25-NET-DNA and remodeling immunity in B16F10-bearing mice and 4T1-bearing mice (Pathway Figure Optical Character Recognition, )

Genes (8):
CCDC25, CD80, CDC42, ILK, MIP, NES, PARVB, RAC1

Study: PMC10875894
Link: https://pfocr.wikipathways.org/figures/PMC10875894__F8.html
